Compound: JG-2016
Species: Homo sapiens
Database: Probes & Drugs

Targets (5):
- EP300 (EP300 lysine acetyltransferase): biochemical pActivity 4.13
- HAT1 (histone acetyltransferase 1): biochemical pActivity 5.28; cellular pActivity 4.78
- KAT7 (lysine acetyltransferase 7): biochemical pActivity 4.07
- CREBBP (CREB binding lysine acetyltransferase): biochemical pActivity 4.04
- RBBP7 (RB binding protein 7, chromatin remodeling factor): biochemical pActivity 5.28; cellular pActivity 4.78
